Organism: Homo sapiens
Source: KEA3, STRING library
Content: functional partners from STRING

Associated proteins (2406):
A1BG, A1BG-AS1, ABCA1, ABCB4, ABCE1, ABHD17A, ABI1, ABL1, ABL2, ACACA, ACLY, ACSL5, ACSM3, ACSS1, ACTA1, ACTA2, ACTB, ACTBL2, ACTC1, ACTG1, ACTG2, ACTL10, ACTL6A, ACTL6B, ACTL7A,
ACTL7B, ACTL8, ACTL9, ACTN1, ACTN2, ACTN3, ACTN4, ACTR10, ACTR1A, ACTR1B, ACTR2, ACTR3, ACTR3B, ACTR3C, ACTR8, ACTRT1, ACTRT2, ACTRT3, ACVR1, ACVR1B, ACVR1C, ACVR2A, ACVR2B, ACVRL1, ADAR,
ADCY1, ADCY2, ADCY3, ADCY4, ADCY6, ADCY7, ADCY8, ADCY9, ADIPOQ, ADM, ADORA3, ADRA2A, ADRB1, ADRB2, AFF3, AFF4, AGRN, AGRP, AICDA, AIF1, AIF1L, AIRE, AK6, AKAP13, AKAP17A,
AKAP7, AKT1, AKT1S1, AKT2, AKT3, ALB, ALDH16A1, ALK, ALOX5AP, AMHR2, ANGPT2, ANK1, ANK2, ANK3, ANKAR, ANKDD1A, ANKDD1B, ANKEF1, ANKFY1, ANKLE1, ANKMY2, ANKRA2, ANKRD27, ANKRD42, ANKRD44,
ANKRD46, ANKRD49, ANKRD53, ANKRD60, ANKRD61, ANKRD65, ANKS6, ANPEP, ANXA1, ANXA5, AP3M2, APAF1, APBB1, APBB1IP, APCS, APOA1, APOA5, APOBR, APOC1, APOC3, APOE, APOH, APP, APPL1, AR,
ARAF, ARAP3, ARF1, ARF3, ARF4, ARF5, ARF6, ARHGAP10, ARHGAP15, ARHGAP25, ARHGAP26, ARHGAP30, ARHGAP4, ARHGAP9, ARHGDIB, ARHGEF1, ARHGEF3, ARHGEF5, ARHGEF6, ARID1A, ARID3B, ARL1, ARL10, ARL11, ARL13B,
ARL14, ARL15, ARL16, ARL17A, ARL17B, ARL3, ARL4A, ARL4C, ARL4D, ARL5A, ARL5B, ARL5C, ARL6, ARL8A, ARL8B, ARL9, ARPC1A, ARRB1, ARRB2, ARSA, ASB11, ASB2, ASB7, ASCL5, ASF1A,
ASF1B, ASH1L, ASPDH, ASPM, ATAD2B, ATCAY, ATF4, ATG12, ATG13, ATG14, ATG2A, ATG3, ATG4A, ATG5, ATG9A, ATM, ATP10D, ATP6V1B1, ATP6V1B2, ATP6V1F, ATP6V1G3, ATRX, ATXN2, ATXN2L, ATXN7,
ATXN7L1, AURKA, AVPR2, AXIN1, AXL, B2M, BABAM1, BACE1, BAD, BAK1, BANK1, BARD1, BATF, BAZ1A, BAZ1B, BAZ2A, BAZ2B, BBS2, BBS4, BCAR1, BCKDK, BCL10, BCL11A, BCL2, BCL2A1,
BCL2L1, BCL2L11, BCL3, BCR, BDNF, BECN1, BET1L, BGLAP, BHLHE22, BIN2, BIRC2, BIRC3, BIRC5, BIRC8, BIVM-ERCC5, BLK, BLM, BMP2, BMPR1A, BMPR1B, BMPR2, BMX, BOLA2, BOLA2B, BPTF,
BRAF, BRCA1, BRCA2, BRCC3, BRD1, BRD2, BRD3, BRD4, BRD8, BRDT, BRWD1, BRWD3, BTG3, BTK, BUB1, C3, C3AR1, C4A, C4B, C5AR1, CA5B, CABP1, CABP2, CABP4, CABP5,
CABP7, CACNA1C, CACNA1D, CACNA2D1, CACNB1, CACNB2, CACNG6, CACUL1, CALB1, CALB2, CALCA, CALCRL, CALM1, CALM2, CALM3, CALML3, CALML4, CALML5, CALML6, CALN1, CAMK1, CAMK1D, CAMK1G, CAMK2A, CAMK2B,
CAMK2D, CAMK2G, CARD11, CARD16, CARD17P, CARD8, CASK, CASP1, CASP10, CASP2, CASP3, CASP4, CASP5, CASP8, CASP9, CASQ1, CAT, CBFB, CBL, CBLB, CBLL1, CCDC71L, CCDC88A, CCDC88B, CCDC88C,
CCK, CCL2, CCL21, CCL3, CCL4, CCL5, CCNA1, CCNA2, CCNB1, CCNB2, CCNB3, CCND1, CCND3, CCNE1, CCNE2, CCNF, CCNG1, CCNG2, CCNI, CCNI2, CCNJL, CCNO, CCNP, CCR1, CCR2,
CCR5, CCR6, CCR7, CCRL2, CD180, CD19, CD1C, CD2, CD209, CD22, CD226, CD244, CD247, CD27, CD274, CD28, CD300A, CD300C, CD300LB, CD300LF, CD37, CD38, CD3D, CD3E, CD3G,
CD4, CD40, CD40LG, CD44, CD46, CD48, CD5, CD52, CD53, CD58, CD68, CD69, CD74, CD79A, CD80, CD81, CD82, CD84, CD86, CD8A, CD8B, CD93, CDC14A, CDC14B, CDC20,
CDC20B, CDC25A, CDC25B, CDC25C, CDC42, CDC45, CDC6, CDC7, CDH1, CDH17, CDH2, CDHR3, CDIPT, CDK1, CDK14, CDK15, CDK16, CDK17, CDK18, CDK2, CDK3, CDK4, CDK6, CDKN1A, CDKN1B,
CDKN1C, CDKN2A, CDKN2B, CDKN2C, CDKN2D, CDKN3, CDS1, CDS2, CDX2, CEACAM1, CEACAM3, CEACAM4, CEACAM6, CEACAM8, CEBPA, CECR2, CELSR1, CELSR2, CENPC, CENPE, CETN1, CETN2, CETN3, CFAP251, CFAP44,
CFLAR, CHCT1, CHD1, CHD1L, CHD3, CHD4, CHD5, CHD6, CHD7, CHD8, CHD9, CHEK1, CHEK2, CHKB, CHN1, CHN2, CHP1, CHP2, CHRM1, CHRM2, CHRNG, CHST14, CHTF18, CHUK, CIB1,
CIB2, CIB3, CIB4, CIITA, CKAP5, CLASRP, CLCA1, CLEC10A, CLEC12A, CLEC1B, CLEC3B, CLEC4A, CLEC7A, CLECL1, CLIP4, CLXN, CNOT1, CNTF, CNTFR, COG5, COL10A1, COL1A1, COP1, COPB1, COPS5,
COPS6, COQ7, CORO1A, CORT, CPA1, CPLANE2, CPLX3, CR2, CRACR2A, CREB1, CREBBP, CREM, CRH, CRHR1, CRP, CSF1, CSF1R, CSF2, CSF2RB, CSF3R, CSK, CSMD3, CSNK1D, CST7, CT55,
CTLA4, CTNNB1, CTSD, CTSL, CTSS, CTTN, CUL1, CUL3, CUL5, CUX1, CUX2, CXCL10, CXCL12, CXCL2, CXCL8, CXCR2, CXCR3, CXCR4, CYB5R3, CYBB, CYCS, CYLD, CYP2D6, CYTH1, CYTH3,
CYTH4, CYTIP, DAG1, DAPK1, DAPP1, DAXX, DCAF10, DDR2, DDX60, DDX60L, DECR1, DEFA1, DEFA1B, DEFB4A, DEGS2, DFFA, DGKA, DHX58, DICER1, DIRAS1, DIRAS2, DIRAS3, DLG1, DLG3, DLX3,
DLX5, DMAP1, DMC1, DMWD, DNA2, DNAAF2, DNAI4, DNAJC27, DNAJC6, DNASE1, DNM1L, DNM3, DNMT3A, DOC2B, DOCK10, DOCK2, DOCK5, DOCK8, DOK2, DOLPP1, DPEP2, DPH5, DPYD, DRC8, DSTYK,
DUSP1, DUSP10, DUSP12, DUSP13B, DUSP14, DUSP15, DUSP16, DUSP18, DUSP19, DUSP2, DUSP21, DUSP22, DUSP23, DUSP26, DUSP28, DUSP29, DUSP3, DUSP4, DUSP5, DUSP6, DUSP7, DUSP8, DUSP9, DYRK1B, E2F1,
E2F2, E2F3, E2F4, E2F5, E2F6, E2F7, E2F8, EDA2R, EDAR, EDARADD, EDN1, EFCAB11, EFCAB13, EFCAB3, EFCAB6, EFCAB7, EFCAB9, EFNA5, EFR3A, EFR3B, EGF, EGFR, EHD3, EHHADH, EHMT1,
EHMT2, EIF2AK1, EIF2AK3, EIF2AK4, EIF3F, EIF3H, EIF4E, EIF4E1B, EIF4E2, EIF4E3, EIF4EBP1, EIF4EBP2, ELANE, ELN, EMB, EML1, EML2, EML3, EML4, EML5, EML6, EN1, ENO1, EOMES, EP300,
EP400, EP400P1, EPB41, EPC1, EPC2, EPHA1, EPHA2, EPHA3, EPHA4, EPHA5, EPHA6, EPHA7, EPHA8, EPHB1, EPHB2, EPHB6, EPM2A, EPO, EPOR, EPS8, EPS8L1, EPS8L2, EPS8L3, ERAS, ERBB2,
ERBB3, ERBB4, ERC1, ERCC4, ERCC5, ERCC6, ERCC6L, ERCC6L2, ERN1, ESPL1, ESR1, ESRRB, ETF1, ETNK1, ETNK2, ETS1, ETS2, EVI2A, EVI2B, EVX1, EXO1, EXOC2, EZH1, EZH2, EZR,
F2R, FAM220A, FANCM, FAR1, FAR2, FAS, FASLG, FASN, FBH1, FBP1, FBXO32, FBXW7, FCER1G, FCER2, FCGR1A, FCGR2A, FCGR2B, FCGR3A, FCGRT, FCHSD1, FCHSD2, FDPS, FEM1A, FEM1B, FEM1C,
FEN1, FER, FERMT3, FES, FEZF2, FGD1, FGD2, FGD3, FGD4, FGF13, FGF2, FGF8, FGFR1, FGFR2, FGFR3, FGFR4, FGR, FIG4, FKBP10, FKBP11, FKBP14, FKBP15, FKBP1A, FKBP1B, FKBP1C,
FKBP2, FKBP3, FKBP4, FKBP5, FKBP6, FKBP7, FKBP8, FKBP9, FLG, FLI1, FLNC, FLT1, FLT3, FLT3LG, FLT4, FMN1, FMNL1, FN1, FNBP1, FNBP1L, FOS, FOSL1, FOXA1, FOXA2, FOXA3,
FOXC1, FOXC2, FOXD1, FOXD2, FOXD3, FOXD4, FOXD4L1, FOXD4L3, FOXD4L4, FOXD4L5, FOXD4L6, FOXE1, FOXE3, FOXF1, FOXF2, FOXG1, FOXH1, FOXI1, FOXI2, FOXI3, FOXJ1, FOXJ2, FOXJ3, FOXK1, FOXK2,
FOXL1, FOXL2, FOXM1, FOXN1, FOXN2, FOXN3, FOXN4, FOXO1, FOXO3, FOXO4, FOXO6, FOXP3, FOXQ1, FOXR1, FOXR2, FOXS1, FPR1, FRAT1, FRAT2, FRK, FYB1, FYN, FYRD1, FZD7, FZR1,
G2E3, GAB1, GAB2, GABARAPL1, GABPB1, GABRR3, GADD45A, GAK, GAPDH, GAPT, GAPVD1, GART, GAS2, GAS7, GATA1, GATA3, GATA4, GCK, GCN1, GEM, GEN1, GFI1, GIMAP5, GIMAP6, GIMAP7,
GIMAP8, GINS2, GLI3, GMDS, GMFG, GNA11, GNA12, GNA13, GNA15, GNAI1, GNAI2, GNAI3, GNAO1, GNAQ, GNAS, GNAZ, GNB1, GNB1L, GNB2, GNB3, GNB4, GNB5, GNG10, GNG11, GNG12,
GNG13, GNG2, GNG3, GNG4, GNG5, GNG7, GNG8, GNGT1, GNGT2, GNRH1, GOLT1A, GOLT1B, GP6, GPN2, GPR174, GPR183, GPR65, GPSM3, GRAP, GRAP2, GRAPL, GRB10, GRB2, GRIN2A, GRIN2B,
GRK2, GRK3, GRK5, GRK6, GRN, GSK3A, GSK3B, GSN, GSTM1, GSTO1, GTF2IRD2, GUCA1A, GUCA1B, GUCA1C, GUK1, GULP1, GYS1, GYS2, GZMA, GZMB, H2BC21, H3-7, HACE1, HAL, HARS1,
HARS2, HBP1, HBS1L, HCK, HCLS1, HCST, HDAC1, HDAC10, HDAC11, HDAC2, HDAC3, HDAC4, HDAC5, HDAC6, HDAC7, HDAC8, HDAC9, HELB, HELLS, HELZ, HELZ2, HGF, HIF1A, HK3, HLA-C,
HLA-DMA, HLA-DMB, HLA-DQA1, HLA-DQA2, HLA-DRA, HLA-DRB1, HLA-G, HLTF, HMOX2, HNRNPH3, HOOK1, HOXB6, HPCA, HPCAL1, HPCAL4, HPGD, HRAS, HSD17B12, HSD17B3, HSDL1, HSF1, HSF2, HSP90AA1, HTT, HUNK,
IBSP, ICAM1, ID1, IDE, IDH1, IFI44, IFIH1, IFITM1, IFNA1, IFNA13, IFNA17, IFNA2, IFNA21, IFNG, IFNGR1, IFRD1, IFRD2, IFT122, IFT80, IGBP1, IGF1, IGF1R, IGF2, IGFBP1, IGFBP2,
IGFBP3, IGHMBP2, IGHV4-38-2, IGLL5, IHH, IKBKB, IKBKE, IKBKG, IKZF1, IL10, IL10RA, IL10RB, IL13, IL15, IL16, IL17A, IL18, IL1A, IL1B, IL1R1, IL1RN, IL2, IL26, IL2RA, IL2RB,
IL2RG, IL3, IL3RA, IL4, IL4R, IL5, IL6, IL6R, IL6ST, IL7, ILK, IMMT, ING1, ING2, ING3, ING4, ING5, INO80, INPP1, INPP4B, INPP5A, INPP5B, INPP5D, INPP5E, INPP5F,
INPP5J, INPP5K, INPPL1, INS, INS-IGF2, INSIG1, INSR, INSRR, INVS, IP6K1, IP6K2, IP6K3, IPMK, IQGAP1, IQGAP2, IQGAP3, IRAG1, IRAG2, IRAK1, IRAK3, IRAK4, IRF3, IRF5, IRF7, IRF8,
IRGM, IRS1, IRS2, IRS4, ISG15, ITGA2, ITGA2B, ITGA4, ITGAE, ITGAL, ITGAM, ITGAV, ITGAX, ITGB1, ITGB2, ITGB3, ITGB6, ITGB7, ITIH4, ITK, ITPKA, ITPKB, ITPKC, ITPR1, ITPR2,
ITPR3, ITSN1, ITSN2, JAK1, JAK2, JAK3, JAZF1, JMJD1C, JUN, JUNB, JUP, KANK1, KANK2, KANK3, KANK4, KAT2A, KAT2B, KAT5, KAT6A, KAT6B, KAT7, KAT8, KCNA3, KCNAB1, KCNIP1,
KCNIP2, KCNIP3, KCNIP4, KCNJ3, KCNJ5, KDM6A, KDR, KIF11, KIF12, KIF13A, KIF13B, KIF14, KIF15, KIF16B, KIF17, KIF18A, KIF18B, KIF19, KIF1A, KIF1B, KIF1C, KIF20A, KIF20B, KIF21A, KIF21B,
KIF22, KIF23, KIF24, KIF25, KIF26A, KIF26B, KIF27, KIF2A, KIF2B, KIF2C, KIF3A, KIF3B, KIF3C, KIF4A, KIF4B, KIF5A, KIF5B, KIF5C, KIF6, KIF7, KIF9, KIFC1, KIFC2, KIFC3, KIR2DL3,
KIR2DL4, KIR3DL2, KISS1, KIT, KITLG, KLHL6, KLRB1, KLRD1, KLRF1, KMT2A, KMT2B, KMT2C, KMT2D, KMT5A, KRAS, KRT1, KRT4, KRT5, KSR1, KSR2, LAIR1, LAMB1, LAMB4, LAPTM5, LAT,
LCK, LCP1, LCP2, LDHA, LDHB, LDLR, LEF1, LEKR1, LEP, LEPR, LGALS3, LGI4, LIF, LIG1, LIG3, LIG4, LILRA1, LILRB2, LIMK2, LIN7A, LIN7C, LLGL1, LONRF2, LORICRIN, LOX,
LPAR1, LPAR2, LPAR3, LPAR4, LPAR5, LPAR6, LPL, LRP5L, LRP6, LRRK1, LRRK2, LRRN3, LSP1, LTB, LTB4R, LTBR, LTK, LY86, LYL1, LYN, LYZ, MAF1, MAGI2, MAGI3, MALT1,
MAP1LC3A, MAP2K1, MAP2K2, MAP2K4, MAP2K5, MAP2K7, MAP3K1, MAP3K14, MAP3K19, MAP3K2, MAP3K3, MAP3K7, MAP3K8, MAP4K1, MAP4K2, MAP4K3, MAP4K4, MAP4K5, MAPK1, MAPK10, MAPK11, MAPK12, MAPK13, MAPK14, MAPK15,
MAPK3, MAPK4, MAPK6, MAPK7, MAPK8, MAPK8IP1, MAPK9, MAPKAP1, MAPKAPK5, MAPT, MAST1, MAST2, MAST3, MATK, MBD2, MBP, MC4R, MCF2, MCL1, MCM10, MCM2, MCM3, MCM4, MCM5, MCM6,
MCM7, MCM8, MCM9, MCMDC2, MDM2, MEAF6, MECOM, MED21, MED7, MEF2A, MEIOB, MELK, MET, MFN1, MFN2, MFNG, MIB1, MIB2, MICAL2, MICAL3, MICU2, MITF, MLH1, MLKL, MLLT1,
MLLT3, MLST8, MMEL1, MMP12, MMP13, MMP3, MMP9, MNDA, MOB3A, MOB3B, MOB3C, MON2, MOSPD1, MOSPD3, MOV10, MOV10L1, MPEG1, MPHOSPH8, MPL, MPND, MPO, MPP3, MRAS, MRE11, MRGBP,
MROH2B, MS4A1, MSH2, MSH3, MSH4, MSH5, MSH6, MST1R, MSTN, MSX2, MTDH, MTFP1, MTOR, MUS81, MX1, MX2, MYC, MYCN, MYD88, MYH1, MYH2, MYH6, MYH7, MYL1, MYL10,
MYL11, MYL12A, MYL12B, MYL2, MYL3, MYL4, MYL5, MYL6, MYL6B, MYL7, MYL9, MYO1F, MYO1G, MYO3A, MYO3B, MYOD1, MYSM1, NAA20, NAV3, NBN, NCALD, NCBP2, NCBP2L, NCF1, NCF2,
NCF4, NCKAP1L, NCOR1, NCOR2, NCS1, NEDD4, NET1, NF1, NFAT5, NFATC1, NFATC2, NFE2L1, NFKB1, NFKB2, NFKBIA, NFKBIB, NFKBID, NFKBIE, NFKBIL1, NFKBIZ, NHERF1, NHERF2, NHLRC1, NIM1K, NKG7,
NKX2-5, NLN, NLRP1, NMRK1, NMRK2, NNMT, NOP53, NOS2, NOS3, NOTCH1, NOTCH2, NOTCH3, NPRL2, NPRL3, NPS, NPY, NR2C2, NR3C2, NRAS, NRBF2, NRDC, NRROS, NSD1, NSD2, NSD3,
NSMCE2, NSMCE3, NT5M, NTRK1, NTRK2, NTRK3, NWD1, NWD2, OASL, OCLN, OCM, OCM2, OCRL, OLIG3, OPHN1, OPRM1, ORC1, ORC2, ORMDL3, OSM, P2RX1, P2RY10, P2RY12, P2RY8, PADI4,
PAK1, PAK4, PARK7, PARVG, PASK, PAX3, PAX7, PBRM1, PBX1, PCNA, PCSK6, PDCD1, PDCD1LG2, PDE3B, PDE4A, PDE6D, PDGFA, PDGFB, PDGFC, PDGFRA, PDGFRB, PDIK1L, PDK1, PDK2, PDK3,
PDK4, PDPK1, PEAR1, PEBP1, PECAM1, PGF, PGK1, PGR, PGS1, PHF11, PHF14, PHF21A, PHF21B, PHF6, PHF7, PHIP, PHKG1, PHKG2, PHLDB2, PHLPP1, PHLPP2, PHRF1, PI3, PI4K2A, PI4K2B,
PI4KA, PIAS1, PIAS2, PIDD1, PIF1, PIH1D1, PIH1D2, PIK3AP1, PIK3C2A, PIK3C2B, PIK3C2G, PIK3C3, PIK3CA, PIK3CB, PIK3CD, PIK3IP1, PIK3R1, PIK3R2, PIK3R3, PIK3R4, PIK3R5, PIK3R6, PIKFYVE, PIM1, PIM2,
PIM3, PINK1, PINX1, PIP4K2A, PIP4K2B, PIP4K2C, PIP5K1A, PIP5K1B, PIP5K1C, PIP5KL1, PKDCC, PKN1, PKN2, PKN3, PLA2G12A, PLA2G12B, PLA2G4A, PLAUR, PLCB1, PLCB2, PLCB3, PLCB4, PLCD1, PLCD3, PLCD4,
PLCE1, PLCG1, PLCG2, PLCH1, PLCH2, PLCL1, PLCL2, PLCZ1, PLD1, PLD2, PLD6, PLEK, PLEKHA5, PLEKHA6, PLK1, PLPP3, PLSCR1, PLSCR2, PLSCR3, PMS2, POLA1, POLD1, POLE, POLH, POLI,
POLK, POLR1F, POMC, POTEB2, POTEC, POTED, POTEE, POTEF, POTEG, POTEH, POTEI, POTEJ, POTEM, POU2F1, PPARG, PPM1K, PPM1L, PPP1R12C, PPP1R16B, PPP1R3A, PPP1R42, PPP1R9B, PPP2R5A, PPP3CA, PPP3CB,
PPP3CC, PPP3R1, PPP3R2, PPP4R3A, PPP4R3B, PPRC1, PRDM1, PRDX2, PRDX3, PREX1, PREX2, PRF1, PRIM1, PRKAA1, PRKAA2, PRKAB1, PRKAB2, PRKACA, PRKACB, PRKACG, PRKAG1, PRKAG3, PRKAR1A, PRKAR2A, PRKAR2B,
PRKCA, PRKCB, PRKCD, PRKCE, PRKCG, PRKCH, PRKCI, PRKCQ, PRKCZ, PRKDC, PRKG1, PRKG2, PRKX, PRMT1, PRMT7, PRPF3, PRPF8, PRRT2, PSD4, PSEN1, PSMD14, PSMD3, PSMD7, PSRC1, PTAFR,
PTCH1, PTEN, PTGER2, PTGER4, PTGS1, PTGS2, PTH, PTH1R, PTK2, PTK2B, PTK6, PTK7, PTP4A1, PTP4A2, PTP4A3, PTPA, PTPDC1, PTPN1, PTPN11, PTPN13, PTPN2, PTPN22, PTPN6, PTPN7, PTPRC,
PTPRCAP, PTPRE, PTTG1, PTTG2, PUS7, PVALB, PXK, PXN, RAB11A, RAB11B, RAB11FIP3, RAB11FIP4, RAB12, RAB14, RAB25, RAB2A, RAB2B, RAB39A, RAB39B, RAB42, RAB44, RAB4A, RAB4B, RAB5A, RAB8A,
RABGEF1, RABL2A, RABL2B, RAC1, RAC2, RAC3, RAD1, RAD17, RAD18, RAD21, RAD21L1, RAD50, RAD51, RAD51B, RAD51C, RAD51D, RAD52, RAD54B, RAD54L, RAD54L2, RAF1, RAG2, RAI1, RALA, RALB,
RAMP2, RANBP10, RAP1A, RAP1B, RAP2A, RAP2B, RAP2C, RARA, RASA1, RASAL3, RASD1, RASD2, RASGRP1, RASGRP2, RASGRP4, RASL10A, RASL10B, RASL11A, RASL11B, RASL12, RASSF6, RBM44, RBSN, RCSD1, RCVRN,
REC8, RECQL, RECQL4, RECQL5, REL, RELA, RELB, REM1, REM2, REN, RERG, RERGL, RET, REV1, REV3L, RFC2, RFC3, RFC4, RFC5, RFFL, RFX2, RFX3, RFX4, RFX5, RFX6,
RFX7, RFX8, RGL2, RGPD5, RGPD6, RGS18, RGS5, RHBDL3, RHEB, RHEBL1, RHOA, RHOB, RHOBTB1, RHOBTB2, RHOBTB3, RHOC, RHOD, RHOF, RHOG, RHOH, RHOJ, RHOQ, RHOT1, RHOT2, RHOU,
RHOV, RICTOR, RIGI, RIMS1, RIMS2, RIOK1, RIOK2, RIPK1, RIPK3, RIPK4, RIT1, RIT2, RLN3, RNASE3, RNASE6, RNASEL, RND1, RND2, RND3, RNF112, ROCK1, ROCK2, ROS1, RP2, RPA1,
RPA2, RPA4, RPIA, RPL8, RPS6, RPS6KA1, RPS6KA2, RPS6KA3, RPS6KA5, RPS6KB1, RPS6KB2, RPS9, RPTOR, RRAD, RRAGA, RRAGB, RRAGC, RRAGD, RRAS, RRAS2, RRM1, RRM2, RRM2B, RUNDC3B, RUNX1,
RUNX2, RUNX3, RUVBL1, RUVBL2, S1PR2, S1PR4, SAA1, SACM1L, SAG, SAMD1, SAMSN1, SASH3, SATB2, SBF2, SBK1, SCD, SCGN, SCN5A, SCO1, SDHC, SEC14L2, SELL, SELP, SELPLG, SERF1A,
SERF1B, SERPINA4, SERPINB5, SESN1, SESN2, SESN3, SET, SETBP1, SETD1A, SETD1B, SETD2, SETD7, SETDB1, SETDB2, SETMAR, SETX, SF3B5, SFN, SGF29, SGK1, SGK2, SGK3, SH2B1, SH2B3, SH2D1A,
SH3BP2, SHANK1, SHANK2, SHBG, SHC1, SHC2, SHC3, SHH, SHPRH, SHTN1, SIGLEC5, SIGLEC9, SIL1, SIN3A, SIN3B, SIPA1, SIRT1, SIRT5, SIRT6, SKAP1, SKIC8, SLA, SLAMF1, SLC17A4, SLC1A2,
SLC1A3, SLC1A7, SLC22A4, SLC25A16, SLC25A6, SLC26A3, SLC2A1, SLC2A2, SLC2A4, SLC2A5, SLC2A9, SLC36A1, SLC36A2, SLC36A3, SLC36A4, SLC4A1, SLC6A4, SLF1, SLFN14, SMAD2, SMAD3, SMAD4, SMARCA1, SMARCA2, SMARCA4,
SMARCA5, SMARCAL1, SMG1, SMPD2, SMYD1, SMYD2, SMYD3, SMYD4, SMYD5, SNCA, SNTA1, SNTB1, SNTB2, SNX1, SNX10, SNX11, SNX12, SNX2, SNX20, SNX3, SNX30, SNX4, SNX7, SNX8, SOCS3,
SOD2, SOD3, SOS1, SOS2, SOSTDC1, SP140, SPATA21, SPI1, SPN, SPNS3, SPO11, SPON1, SPOP, SPP1, SPRY2, SPTLC3, SPX, SRC, SRCAP, SREBF1, SRGAP1, SRGAP2, SRGAP2B, SRGAP2C, SRGAP3,
SRGN, SRMS, SRPRB, SRRM1, SSH1, SSH2, SSH3, SSRP1, STAMBP, STAMBPL1, STAP1, STARD9, STAT1, STAT3, STAT4, STAT5A, STAT5B, STAT6, STK11, STK17B, STK24, STK32A, STK32B, STK32C, STK33,
STK35, STK38, STK38L, STK40, STN1, STRADA, STRADB, STXBP6, STYK1, STYX, STYXL1, STYXL2, SUCLG1, SUCLG2, SUGT1, SULT2B1, SUPT20H, SUPT3H, SUV39H1, SUV39H2, SYK, SYNE1, SYNGAP1, SYNJ1, SYNJ2,
TAB2, TADA1, TADA2A, TADA2B, TADA3, TAF1, TAF10, TAF12, TAF1L, TAF3, TAF5, TAF5L, TAF6, TAF6L, TAF7, TAF7L, TAF9B, TAGAP, TAOK1, TBC1D10C, TBC1D4, TBK1, TBL1X, TBL1XR1, TBL2,
TBP, TBPL1, TBPL2, TBX21, TCF20, TCF3, TCL1A, TEAD2, TEC, TELO2, TEN1-CDK3, TEP1, TERT, TESC, TFAP2A, TFCP2, TFEC, TFRC, TGFB1, TGFB2, TGFBR1, TGFBR2, TGFBRAP1, TGM5, THBS1,
THBS2, THEM4, THOP1, TIMELESS, TIPE2, TIPIN, TIRAP, TJP1, TK1, TLN1, TLR1, TLR2, TLR3, TLR4, TLR5, TLR6, TLR7, TLR8, TLR9, TMC8, TMCC2, TMEM170A, TMEM71, TMEM81, TNF,
TNFAIP3, TNFRSF10A, TNFRSF10D, TNFRSF11B, TNFRSF13B, TNFRSF14, TNFRSF17, TNFRSF1A, TNFRSF1B, TNFRSF25, TNFRSF4, TNFRSF9, TNFSF10, TNFSF11, TNFSF13, TNFSF13B, TNFSF4, TNFSF8, TNIP1, TNIP2, TNKS, TNKS2, TNNC1, TNNC2, TNS1,
TNS2, TNS3, TNS4, TNXB, TOMM40, TOMM40L, TOP1, TOP2A, TOP2B, TOP3A, TOPBP1, TP53, TP53BP1, TPM1, TPM2, TPMT, TPR, TPTE, TPTE2, TRAF1, TRAF3IP3, TRAF6, TRAPPC10, TRAPPC8, TREML2,
TRIB1, TRIB2, TRIB3, TRIM23, TRIM63, TRIM72, TRIP10, TRPM1, TRPM2, TRPM3, TRPM4, TRPM5, TRPM6, TRPM7, TRPM8, TRPS1, TSC1, TSC2, TSEN54, TSKU, TSLP, TSPAN1, TSPAN13, TSPAN32, TSPAN8,
TSSK1B, TSSK2, TSSK3, TSSK4, TSSK6, TTBK2, TTC24, TTI1, TUBB1, TUBB4A, TWIST1, TWIST2, TXK, TYK2, TYMS, TYRO3, TYROBP, UBA7, UBASH3A, UBC, UBE2E3, UBE2L3, UBE2V1, UBE2V2, UBE3B,
UBR4, UBR5, UBTF, UCK1, UCK2, UCKL1, UCP1, UCP2, UGT1A1, UGT1A10, UGT1A3, UGT1A4, UGT1A5, UGT1A6, UGT1A7, UGT1A8, UGT1A9, UGT2A2, UGT2A3, UGT2B10, UGT2B11, UGT2B15, UGT2B17, UGT2B28, UGT2B4,
UGT2B7, UGT3A1, UGT3A2, UGT8, ULK1, ULK2, ULK3, UNK, UPF1, UPF2, UPF3A, UPF3B, UPK2, UQCRFS1, USF1, USF2, USH2A, USP10, USP32, USP45, USP7, USP9X, UTRN, UVRAG, UXT,
VAC14, VAPA, VAPB, VASP, VAV1, VAV2, VAV3, VCL, VDR, VEGFA, VEGFD, VEPH1, VNN2, VPS11, VPS16, VPS18, VPS52, VPS53, VPS54, VPS8, VSNL1, VSTM1, VTN, VWF, WAS,
WASL, WDFY1, WDFY2, WDFY4, WDHD1, WDR17, WDR18, WDR20, WDR26, WDR33, WDR37, WDR38, WDR59, WDR7, WDR72, WDR77, WDSUB1, WDTC1, WEE1, WEE2, WFDC1, WIPF1, WIPF2, WIPF3, WIPI1,
WNT7B, WRN, XIAP, XRCC3, XRCC6, YEATS2, YEATS4, YES1, YWHAB, YWHAE, YWHAG, YWHAH, YWHAQ, YWHAZ, ZAP70, ZBTB7C, ZBTB9, ZEB1, ZFAND4, ZFP64, ZGRF1, ZHX2, ZKSCAN7, ZMYND15, ZNF217,
ZNF282, ZNF559, ZNF655, ZNFX1, ZRANB3, ZYX

Kinase: PIK3CG (phosphatidylinositol-4,5-bisphosphate 3-kinase catalytic subunit gamma)
